Organism: Mus musculus
Source: MSigDB 2026.2.Mm, Mammalian Phenotype Ontology

Members (8):
- Il2rb (interleukin 2 receptor, beta chain)
- Elmo1 (engulfment and cell motility 1)
- Bcl3 (B cell leukemia/lymphoma 3)
- Cd44 (CD44 antigen)
- Ptprc (protein tyrosine phosphatase receptor type C)
- Stat2 (signal transducer and activator of transcription 2)
- Nckap1l (NCK associated protein 1 like)
- Nlrp1a (NLR family, pyrin domain containing 1A)

Gene list: MP_DECREASED_CENTRAL_MEMORY_CD8_POSITIVE_ALPHA_BETA_T_CELL_NUMBER
reduced number of CD8-positive, alpha beta memory T cells with the phenotype CCR7-positive, CD127-positive, CD45RO-positive, and CD25-negative
Exact source: MP:0010848
